# ZNF592 (zinc finger protein 592)

Organism: Homo sapiens
Source: ChEA3 tissue library, liver
Content: genes co-expressed with the factor in samples of this tissue

Co-expressed genes (300):
BRPF3 PI4KA BRD2 SCAP DOT1L ARID1A GBF1 NISCH ZNF516 BAZ2A MBD1 ZBTB40 BICRA CLSTN3 EP300 ZXDC SF1 HTT JMJD7-PLA2G4B CNOT3 AFDN GAK ANKS1A PHRF1 DIAPH1
NINL SETD5 CREBBP NFRKB PBX2 SIK3 ASXL1 GGA3 RERE ATP7B KDM2A PTPN23 FOXJ3 KDM5C FLCN TNPO2 PHF8 NCOA6 DDX42 TAF4 STK35 ATXN1L FBRS TUBGCP6 MOV10
CGN ATXN2L PPP1R12C RAB11FIP3 TMEM94 BCORL1 FOXP4 ZNF318 COL27A1 RAPGEF1 GSE1 FAM193A NR2C2 PLXNB1 TMEM63B SIPA1L1 SERTAD2 WASH5P ZNF512B OCRL CIC AKT2 U2AF2 MYSM1 ATXN7L3
BAG6 MSL1 SKIC2 HIC2 WDTC1 RAF1 ATG2A SRRM2 PPIL2 CRTC1 MVB12B MAU2 ATP2A2 KHNYN SREBF2 FBRSL1 AP3D1 HDAC6 ZSWIM8 ZNF865 TUT4 VAV2 TSC1 ACIN1 UVSSA
SLC22A23 DNHD1 ZZEF1 NFYA CACTIN DIDO1 SETD1B KANSL1 TBL1X ZNF740 GLYR1 CC2D1B DVL3 RP11-206L10.2 PI4KAP2 ZMYM3 IGF2R EXOC7 RALGAPB AP2A2 SMG7 BRD1 CAMSAP3 SNRNP70 MAST2
ARHGAP33 DCAF5 MTOR ADD1 NPIPA1 SOS1 SIDT2 GTPBP1 APLP2 SCAF1 PRKAB2 TOP3B ADCY6 CDC42BPB PRKCSH KDM3B TCF20 SAMD4B GRIPAP1 ERF CDAN1 CEP170B INTS3 LSM14B USP19
SCMH1 JADE3 MAPK8IP3 ZC3H4 NDST1 DSP RP11-958N24.1 SIN3A MAN2B1 MERTK ACAP3 ZNF609 RP11-1212A22.1 YTHDC1 RGL4 REXO1 KANSL3 POGZ CPSF7 ZFYVE26 PRDM10 DENND4B NEU3 MIDN TP53INP2
LIG3 SCAF8 DHX38 SIN3B CLCN6 IGSF3 RAB5B SPEN MAPKAPK2 DNAH1 KIAA0319L TEP1 PPP6R1 FAM193B PKD1P1 LAMA1 GANAB ALPK3 PPP1R13B WNK1 AGPAT3 PRRC2A INO80 SUGP2 POLG
TCF7L1 KIF1C UBA1 ARHGEF11 LTB4R2 GIGYF1 ZNF335 PGAP6 VPS39 ILRUN AKAP17A CAPN15 CABLES2 AGO4 ARAP1 SLC22A5 AK4 CC2D1A HIRA OGA SH3BP2 DAG1 SETD1A EBF4 LZTR1
SHROOM2 FASN NPLOC4 SBF1 PPP6R2 PHKA2 FZD5 CPSF1 SRCAP MYO9B FNBP4 WDR27 RRBP1 SLC26A11 RGL3 GGA2 MEGF8 ZNF445 SYNGAP1 SLC9A8 TAF1C ZNF142 ABCA7 RUSF1 TNRC6A
ZBTB5 CDH2 MYO18A CSF3R TMEM131 ZKSCAN8 GOLGA6L5P NBEAL2 RP5-1187M17.10 ANO8 TBC1D10B POM121 SYMPK MTMR3 CUL7 WASH2P AP1G1 SLC12A4 FAM157A AFF1 DAZAP1 ZDHHC18 PUM2 TAOK2 UBP1
MICAL3 PRR14L STX16 YTHDF1 PLEKHG3 ZC3H7B IQSEC1 BRSK1 TSC2 RREB1 SH2B1 MTA1 CECR2 COL18A1 KHSRP ELL PHLPP1 SMG5 MAGI1 CHERP NFE2L1 SAFB2 PATZ1 PKD1P6 AXIN1
